Compound: PD233306
Species: Homo sapiens
Database: Probes & Drugs

Targets (8):
- CYP3A4 (cytochrome P450 family 3 subfamily A member 4): biochemical pActivity 5.4
- NPC1 (NPC intracellular cholesterol transporter 1): biochemical pActivity 6.45
- DDIT3 (DNA damage inducible transcript 3): biochemical pActivity 5.61
- CYP2C9 (cytochrome P450 family 2 subfamily C member 9): biochemical pActivity 5.7
- AMPC: biochemical pActivity 6.5
- CYP2C19 (cytochrome P450 family 2 subfamily C member 19): biochemical pActivity 6.45
- RAB9A (RAB9A, member RAS oncogene family): biochemical pActivity 6.35
- CYP1A2 (cytochrome P450 family 1 subfamily A member 2): biochemical pActivity 6.15
